Organism: Homo sapiens
Source: miEAA, NPInter mature

microRNAs (63):
- hsa-miR-586
- hsa-miR-410-3p
- hsa-miR-548k
- hsa-miR-374a-3p
- hsa-miR-374b-3p
- hsa-miR-3140-3p
- hsa-miR-224-3p
- hsa-miR-548a-5p
- hsa-miR-449c-3p
- hsa-miR-590-3p
- hsa-miR-548i
- hsa-miR-3201
- hsa-miR-548j-5p
- hsa-miR-190a-5p
- hsa-miR-4282
- hsa-miR-1237-3p
- hsa-miR-369-3p
- hsa-miR-2054
- hsa-miR-181b-3p
- hsa-miR-548b-3p
- hsa-miR-367-3p
- hsa-miR-4262
- hsa-miR-548n
- hsa-miR-548c-3p
- hsa-miR-382-5p
- hsa-miR-561-3p
- hsa-miR-3182
- hsa-miR-569
- hsa-miR-489-3p
- hsa-miR-496
- hsa-miR-542-3p
- hsa-miR-3161
- hsa-miR-92b-3p
- hsa-miR-1299
- hsa-miR-186-3p
- hsa-miR-452-3p
- hsa-miR-513a-3p
- hsa-miR-380-3p
- hsa-miR-16-1-3p
- hsa-miR-548d-3p
- hsa-miR-199b-5p
- hsa-miR-577
- hsa-miR-548w
- hsa-miR-92a-1-5p
- hsa-miR-522-3p
- hsa-miR-199a-5p
- hsa-miR-544a
- hsa-miR-491-3p
- hsa-miR-568
- hsa-miR-25-3p
- hsa-miR-363-3p
- hsa-miR-190b-5p
- hsa-miR-548t-5p
- hsa-miR-22-3p
- hsa-miR-1264
- hsa-miR-338-3p
- hsa-miR-548l
- hsa-miR-129-2-3p
- hsa-miR-744-3p
- hsa-miR-32-3p
- hsa-miR-559
- hsa-miR-545-3p
- hsa-miR-548h-5p

microRNA set: IGFBP7
